Curated Gene Ontology annotations of one organism
Evidence codes: ISS sequence or structural similarity

mitochondrial inner membrane (cellular component, GO:0005743)
- MT-CO2 (Cytochrome c oxidase subunit 2): located in, ISS

respiratory chain complex IV (cellular component, GO:0045277)
- MT-CO2: part of, ISS

cytochrome-c oxidase activity (molecular function, GO:0004129)
- MT-CO2: enables, ISS; contributes to, ISS

Organism: Lupulella adusta
